Gene list: HP_VERRUCAE
Species: Homo sapiens
Database: MSigDB 2026.2.Hs, Human Phenotype Ontology
Description: Verrucae. Warts, benign growths on the skin or mucous membranes that cause cosmetic problems as well as pain and discomfort. Warts most often occur on the hands, feet, and genital areas. [https://orcid.org/0000-0002-5316-1399]
Exact source: HP:0200043

Members (35):
- ICOSLG (inducible T cell costimulator ligand)
- TMC8 (transmembrane channel like 8)
- IGLL1 (immunoglobulin lambda like polypeptide 1)
- CD79A (CD79a molecule)
- CIB1 (calcium and integrin binding 1)
- SPI1 (Spi-1 proto-oncogene)
- IGHM (immunoglobulin heavy constant mu)
- TMC6 (transmembrane channel like 6)
- CD28 (CD28 molecule)
- SEC61A1 (SEC61 translocon subunit alpha 1)
- LRRC8A (leucine rich repeat containing 8 VRAC subunit A)
- CARMIL2 (capping protein regulator and myosin 1 linker 2)
- GATA2 (GATA binding protein 2)
- DCLRE1C (DNA cross-link repair 1C)
- ECM1 (extracellular matrix protein 1)
- IVNS1ABP (influenza virus NS1A binding protein)
- RNF31 (ring finger protein 31)
- PDCD1 (programmed cell death 1)
- PIK3R1 (phosphoinositide-3-kinase regulatory subunit 1)
- FCN3 (ficolin 3)
- PIK3CD (phosphatidylinositol-4,5-bisphosphate 3-kinase catalytic subunit delta)
- POLD1 (DNA polymerase delta 1, catalytic subunit)
- RHOH (ras homolog family member H)
- SASH3 (SAM and SH3 domain containing 3)
- STK4 (serine/threonine kinase 4)
- IL7 (interleukin 7)
- DOCK8 (dedicator of cytokinesis 8)
- TCF3 (transcription factor 3)
- BLNK (B cell linker)
- CXCR4 (C-X-C motif chemokine receptor 4)
- ATP2A2 (ATPase sarcoplasmic/endoplasmic reticulum Ca2+ transporting 2)
- FLT3LG (fms related receptor tyrosine kinase 3 ligand)
- CD4 (CD4 molecule)
- CD79B (CD79b molecule)
- ITPR3 (inositol 1,4,5-trisphosphate receptor type 3)
